Relations of Homo sapiens RBM4 in curated interaction databases, through Pathway Commons

RBM4 interacts with ACE2 (BioGRID) [PMID 34709727]; AGO2 (IntAct/BioGRID) [PMID 17932509, 21562054]; AHCY (IntAct) [PMID 28877994]; AQR (IntAct/BioGRID) [PMID 22365833]; ARX (IntAct/BioGRID) [PMID 26496610]; ATN1 (IntAct) [PMID 32814053]; AURKA (BioGRID) [PMID 32989298]; BAP1 (BioGRID) [PMID 35446349]; BIRC3 (BioGRID) [PMID 30948266]; BRD4 (BioGRID) [PMID 32416067, 35987950]; BRIX1 (IntAct/BioGRID) [PMID 28514442]; BSG (BioGRID) [PMID 34709727]; BUD13 (IntAct/BioGRID) [PMID 28514442, 33961781]; CAND1 (BioGRID) [PMID 21145461]; CARM1 (IntAct/BioGRID) [PMID 28514442, 33961781]; CCDC88A (IntAct/BioGRID) [PMID 26496610]; CCNA1 (BIND/BioGRID/HPRD) [PMID 15159402]; CDC5L (IntAct/BioGRID) [PMID 20467437]; CDCA5 (IntAct/BioGRID) [PMID 26496610]; CDK18 (IntAct/BioGRID) [PMID 26496610]; CDK2 (BioGRID) [PMID 15159402]; CDK8 (IntAct/BioGRID) [PMID 26496610]; CENPC (IntAct/BioGRID) [PMID 28514442, 33961781]; CENPN (IntAct/BioGRID) [PMID 28514442, 33961781]; CENPU (IntAct/BioGRID) [PMID 28514442, 33961781].
RBM4 interacts with CFTR (IntAct) [PMID 36012204]; COPS5 (IntAct/BioGRID) [PMID 21145461]; COPS6 (BioGRID) [PMID 21145461]; CRYAA (IntAct) [PMID 32814053]; CTBP2 (IntAct/BioGRID) [PMID 26496610]; CTTN (IntAct) [PMID 28877994]; CUL1 (BioGRID) [PMID 21145461]; CUL2 (IntAct/BioGRID) [PMID 21145461]; CUL3 (IntAct/BioGRID) [PMID 21145461]; CUL4B (BioGRID) [PMID 21145461]; CUL7 (BioGRID) [PMID 24711643]; DDA1 (BioGRID) [PMID 37689310]; DDX1 (BioGRID) [PMID 22939629]; DDX17 (IntAct/BioGRID) [PMID 22365833]; DDX21 (IntAct/BioGRID) [PMID 28514442, 33961781]; DDX24 (IntAct/BioGRID) [PMID 28514442, 33961781]; DDX31 (IntAct/BioGRID) [PMID 28514442]; DDX5 (IntAct/BioGRID) [PMID 22365833]; DDX51 (IntAct/BioGRID) [PMID 28514442]; DDX54 (IntAct/BioGRID) [PMID 28514442, 33961781]; DHX9 (IntAct/BioGRID) [PMID 22365833]; DKC1 (IntAct/BioGRID) [PMID 28514442]; DLST (IntAct/BioGRID) [PMID 29128334]; DNAJC11 (IntAct/BioGRID) [PMID 26496610]; DNTTIP2 (IntAct/BioGRID) [PMID 28514442].
RBM4 interacts with DOT1L (BioGRID) [PMID 35850772]; DTX2 (BioGRID) [PMID 35198878]; E2F1 (BIND) [PMID 12808131]; EBNA1BP2 (IntAct/BioGRID) [PMID 28514442, 33961781]; EED (BioGRID) [PMID 24457600]; EEF1A1 (BioGRID) [PMID 22939629]; EEF2 (BioGRID) [PMID 22939629]; EFTUD2 (BioGRID) [PMID 28515276]; EGLN3 (BioGRID) [PMID 26972000]; EIF2A (IntAct/DIP) [PMID 17284590]; EIF4A1 (IntAct/DIP) [PMID 17284590, 22678294]; EIF4E (IntAct/DIP) [PMID 17284590]; EIF4E2 (IntAct/DIP) [PMID 22678294]; EIF4G1 (IntAct/DIP) [PMID 17284590]; EP300 (BioGRID) [PMID 33742100]; EPAS1 (IntAct/DIP) [PMID 22678294]; ESR1 (BioGRID) [PMID 23403292, 33731348]; ESS2 (IntAct/BioGRID) [PMID 22365833]; EXOG (IntAct/BioGRID) [PMID 28514442]; FAP (BioGRID) [PMID 26209915]; FGFR3 (IntAct) [PMID 32814053]; FN1 (BioGRID) [PMID 19738201]; FOS (IntAct) [PMID 32814053]; FOXA1 (BioGRID) [PMID 27926873]; FURIN (BioGRID) [PMID 34709727].
RBM4 interacts with GLYR1 (IntAct/BioGRID) [PMID 28514442]; GNL2 (IntAct/BioGRID) [PMID 28514442]; GRB2 (IntAct) [PMID 32814053]; GRSF1 (BioGRID) [PMID 32877691]; GSPT1 (BioGRID) [PMID 35271311]; GTPBP4 (IntAct/BioGRID) [PMID 28514442]; H2AC21 (IntAct/BioGRID) [PMID 28514442]; H4C1 (BioGRID) [PMID 30804502]; H4C11 (BioGRID) [PMID 30804502]; H4C12 (BioGRID) [PMID 30804502]; H4C13 (BioGRID) [PMID 30804502]; H4C14 (BioGRID) [PMID 30804502]; H4C15 (BioGRID) [PMID 30804502]; H4C16 (BioGRID) [PMID 30804502]; H4C2 (BioGRID) [PMID 30804502]; H4C3 (BioGRID) [PMID 30804502]; H4C4 (BioGRID) [PMID 30804502]; H4C5 (BioGRID) [PMID 30804502]; H4C6 (BioGRID) [PMID 30804502]; H4C8 (BioGRID) [PMID 30804502]; H4C9 (BioGRID) [PMID 30804502]; HEXIM1 (BioGRID) [PMID 29845934]; HIF1AN (IntAct) [PMID 29426014]; HNRNPD (IntAct/BioGRID) [PMID 26496610]; HNRNPF (IntAct/BioGRID) [PMID 22365833].
RBM4 interacts with HNRNPH1 (BioGRID) [PMID 22939629]; HNRNPH2 (IntAct/BioGRID) [PMID 22365833]; HNRNPH3 (IntAct/BioGRID) [PMID 22365833]; HNRNPK (IntAct/BioGRID) [PMID 22365833]; HNRNPL (BioGRID) [PMID 28611215]; HNRNPM (IntAct/BioGRID) [PMID 22365833]; HNRNPUL1 (IntAct/BioGRID) [PMID 22365833]; HP1BP3 (BioGRID) [PMID 33961781]; HSCB (IntAct/BioGRID) [PMID 28380382]; IPO4 (IntAct/BioGRID) [PMID 26496610]; ITGA4 (BioGRID) [PMID 22623428]; JUN (IntAct) [PMID 25609649]; KBTBD4 (BioGRID) [PMID 33417871]; KIF14 (BioGRID) [PMID 31586073]; KIF20A (BioGRID) [PMID 31586073]; KIF21A (IntAct/BioGRID) [PMID 26496610]; KLHL41 (BioGRID) [PMID 30986853]; KLK6 (IntAct) [PMID 32814053]; LGALS9 (BioGRID) [PMID 31995728]; LIN28A (IntAct) [PMID 34816099]; MAPK3 (IntAct/BioGRID) [PMID 26496610]; MAPK8IP2 (IntAct/BioGRID) [PMID 25814554]; MATR3 (BioGRID) [PMID 29511296]; MAX (BIND) [PMID 12808131]; MEN1 (BioGRID) [PMID 35850772].
RBM4 interacts with MICALL1 (IntAct/BioGRID) [PMID 26496610]; MIR1-1 (BioGRID) [PMID 28431233]; MIR1-2 (BioGRID) [PMID 28431233]; MIR106A (BioGRID) [PMID 28431233]; MIR106B (BioGRID) [PMID 28431233]; MIR10B (BioGRID) [PMID 28431233]; MIR128-1 (BioGRID) [PMID 28431233]; MIR128-2 (BioGRID) [PMID 28431233]; MIR138-1 (BioGRID) [PMID 28431233]; MIR138-2 (BioGRID) [PMID 28431233]; MIR141 (BioGRID) [PMID 28431233]; MIR143 (BioGRID) [PMID 28431233]; MIR145 (BioGRID) [PMID 28431233]; MIR155 (BioGRID) [PMID 28431233]; MIR15B (BioGRID) [PMID 28431233]; MIR16-2 (BioGRID) [PMID 28431233]; MIR17 (BioGRID) [PMID 28431233]; MIR199A1 (BioGRID) [PMID 28431233]; MIR19A (BioGRID) [PMID 28431233]; MIR19B1 (BioGRID) [PMID 28431233]; MIR19B2 (BioGRID) [PMID 28431233]; MIR200A (BioGRID) [PMID 28431233]; MIR200B (BioGRID) [PMID 28431233]; MIR200C (BioGRID) [PMID 28431233]; MIR205 (BioGRID) [PMID 28431233].
RBM4 interacts with MIR206 (BioGRID) [PMID 28431233]; MIR20A (BioGRID) [PMID 28431233]; MIR20B (BioGRID) [PMID 28431233]; MIR21 (BioGRID) [PMID 28431233]; MIR214 (BioGRID) [PMID 28431233]; MIR221 (BioGRID) [PMID 28431233]; MIR222 (BioGRID) [PMID 28431233]; MIR25 (BioGRID) [PMID 28431233]; MIR29A (BioGRID) [PMID 28431233]; MIR29B1 (BioGRID) [PMID 28431233]; MIR29B2 (BioGRID) [PMID 28431233]; MIR29C (BioGRID) [PMID 28431233]; MIR31 (BioGRID) [PMID 28431233]; MIR34A (BioGRID) [PMID 28431233]; MIR34B (BioGRID) [PMID 28431233]; MIR34C (BioGRID) [PMID 28431233]; MIR363 (BioGRID) [PMID 28431233]; MIR429 (BioGRID) [PMID 28431233]; MIR451A (BioGRID) [PMID 28431233]; MIR7-2 (BioGRID) [PMID 28431233]; MIR7-3 (BioGRID) [PMID 28431233]; MIR9-1 (BioGRID) [PMID 28431233]; MIR9-2 (BioGRID) [PMID 28431233]; MIR9-3 (BioGRID) [PMID 28431233]; MIR92A1 (BioGRID) [PMID 28431233].
RBM4 interacts with MIR92A2 (BioGRID) [PMID 28431233]; MIR93 (BioGRID) [PMID 28431233]; MIRLET7A1 (BioGRID) [PMID 28431233]; MIRLET7A2 (BioGRID) [PMID 28431233]; MIRLET7A3 (BioGRID) [PMID 28431233]; MIRLET7B (BioGRID) [PMID 28431233]; MIRLET7C (BioGRID) [PMID 28431233]; MIRLET7D (BioGRID) [PMID 28431233]; MIRLET7E (BioGRID) [PMID 28431233]; MIRLET7F1 (BioGRID) [PMID 28431233]; MIRLET7F2 (BioGRID) [PMID 28431233]; MIRLET7G (BioGRID) [PMID 28431233]; MIRLET7I (BioGRID) [PMID 28431233]; MKNK2 (IntAct/BioGRID) [PMID 26496610]; MRPL24 (IntAct/BioGRID) [PMID 26496610]; MYC (BIND/BioGRID) [PMID 12808131, 36424410]; MYH13 (IntAct/BioGRID) [PMID 26496610]; NANOG (BioGRID) [PMID 26687479]; NAPA (IntAct) [PMID 28877994]; NAPG (IntAct) [PMID 28877994]; NCBP1 (IntAct) [PMID 32960270]; NCBP2 (IntAct) [PMID 32960270]; NEK4 (IntAct/BioGRID) [PMID 25798074]; NLE1 (IntAct/BioGRID) [PMID 28514442, 33961781]; NOL8 (BioGRID) [PMID 33961781].
RBM4 interacts with NOP2 (IntAct/BioGRID) [PMID 28514442, 33961781]; NOP56 (IntAct/BioGRID) [PMID 28514442]; NR2C2 (BioGRID) [PMID 30463901]; NR3C1 (BioGRID) [PMID 31182584]; NRP1 (BioGRID) [PMID 34709727]; NSA2 (IntAct/BioGRID) [PMID 28514442, 33961781]; NTRK1 (BioGRID) [PMID 25921289]; NUP35 (BioGRID) [PMID 32344865]; NUPR1 (BioGRID) [PMID 32780723]; NVL (IntAct/BioGRID) [PMID 28514442, 33961781]; OBSL1 (BioGRID) [PMID 24711643]; PABPC1 (IntAct/DIP/BioGRID) [PMID 17284590, 22365833]; PAK1IP1 (IntAct/BioGRID) [PMID 28514442]; PAX6 (IntAct/BioGRID) [PMID 26496610]; PDCD11 (IntAct/BioGRID) [PMID 28514442, 33961781]; PDHA1 (IntAct/BioGRID) [PMID 29128334]; PEDS1 (BioGRID) [PMID 22939629]; PHGDH (IntAct) [PMID 28877994]; PLEKHA7 (IntAct) [PMID 28877994]; POLK (IntAct/BioGRID) [PMID 26496610]; POP1 (IntAct/BioGRID) [PMID 28514442, 33961781]; POP4 (IntAct/BioGRID) [PMID 28514442, 33961781]; POP7 (IntAct/BioGRID) [PMID 28514442]; POU5F1 (BioGRID) [PMID 26687479]; PPAN (IntAct/BioGRID) [PMID 28514442].
RBM4 interacts with PPIA (IntAct/BioGRID) [PMID 26496610]; PPL (IntAct/BioGRID) [PMID 26496610]; PPM1G (IntAct/BioGRID) [PMID 26496610]; PRKN (BioGRID) [PMID 35256949]; PRKRA (BioGRID) [PMID 33961781]; PRPF31 (IntAct/BioGRID) [PMID 22365833]; PTBP2 (IntAct/BioGRID) [PMID 22365833]; PTBP3 (IntAct) [PMID 22575643]; PTEN (BioGRID) [PMID 31685992]; PUM3 (IntAct/BioGRID) [PMID 28514442, 33961781]; PWP2 (IntAct/BioGRID) [PMID 28514442, 33961781]; RBBP6 (IntAct/BioGRID) [PMID 28514442]; RBM10 (IntAct/BioGRID) [PMID 22365833]; RBM22 (IntAct/BioGRID) [PMID 22365833]; RBM23 (IntAct/BioGRID) [PMID 22365833]; RBM28 (IntAct/BioGRID) [PMID 28514442, 33961781]; RBM34 (IntAct/BioGRID) [PMID 28514442, 33961781]; RBM39 (BioGRID) [PMID 28302793]; RBM42 (IntAct/BioGRID) [PMID 22365833]; RBM4B (IntAct/BioGRID) [PMID 26186194, 28514442, 33961781, 35271311]; RBM7 (IntAct/BioGRID) [PMID 22365833]; REXO4 (IntAct/BioGRID) [PMID 28514442, 33961781]; RIOK1 (BioGRID) [PMID 21081503]; RIOX1 (IntAct/BioGRID) [PMID 24981860]; RNF113A (BioGRID) [PMID 35819319].
RBM4 interacts with RNF43 (BioGRID) [PMID 35676246]; RPA1 (BioGRID) [PMID 24332808]; RPA2 (BioGRID) [PMID 24332808]; RPA3 (BioGRID) [PMID 24332808]; RPF2 (IntAct/BioGRID) [PMID 28514442, 33961781]; RPL14 (IntAct/BioGRID) [PMID 28514442]; RPL15 (BioGRID) [PMID 33961781]; RPL18A (IntAct/BioGRID) [PMID 28514442]; RPL26 (BioGRID) [PMID 33961781]; RPL26L1 (IntAct/BioGRID) [PMID 28514442, 33961781]; RPL32 (IntAct/BioGRID) [PMID 28514442, 33961781]; RPL36AL (IntAct/BioGRID) [PMID 28514442, 33961781]; RPL5 (IntAct/BioGRID) [PMID 28514442, 33961781]; RPL7A (BioGRID) [PMID 33961781]; RPLP0 (BioGRID) [PMID 33961781]; RPN1 (IntAct) [PMID 28877994]; RPP25 (IntAct/BioGRID) [PMID 28514442, 33961781]; RPP25L (IntAct/BioGRID) [PMID 28514442]; RPP38 (IntAct/BioGRID) [PMID 28514442]; RPP40 (IntAct/BioGRID) [PMID 28514442, 33961781]; RPRD1B (IntAct) [PMID 28877994]; RPS8 (IntAct/BioGRID) [PMID 28514442]; RPSA (IntAct) [PMID 28877994]; RRBP1 (IntAct) [PMID 28877994]; RRP1B (IntAct) [PMID 20926688].
RBM4 interacts with RRP8 (IntAct/BioGRID) [PMID 28514442, 33961781]; RRS1 (IntAct/BioGRID) [PMID 28514442, 33961781]; RSL1D1 (IntAct/BioGRID) [PMID 28514442, 33961781]; RSPRY1 (IntAct) [PMID 28877994]; SAE1 (BioGRID) [PMID 35271311]; SAFB (IntAct) [PMID 28877994]; SCAF1 (IntAct/BioGRID) [PMID 28514442, 33961781]; SDC4 (IntAct) [PMID 28877994]; SEC13 (IntAct) [PMID 28877994]; SEC16A (IntAct/BioGRID) [PMID 26496610]; SEC23A (IntAct) [PMID 28877994]; SEC23B (IntAct) [PMID 28877994]; SEC24C (IntAct) [PMID 28877994]; SEH1L (IntAct) [PMID 28877994]; SEMA7A (IntAct) [PMID 28877994]; SEPHS1 (IntAct) [PMID 28877994]; SEPTIN2 (IntAct) [PMID 28877994]; SEPTIN7 (IntAct) [PMID 28877994]; SERPINH1 (IntAct) [PMID 28877994]; SET (IntAct) [PMID 28877994]; SETD1A (IntAct) [PMID 28877994]; SF1 (IntAct/BioGRID) [PMID 22365833, 28877994]; SF3B4 (IntAct/BioGRID) [PMID 22365833]; SFPQ (IntAct) [PMID 28877994]; SGF29 (IntAct) [PMID 28877994].
RBM4 interacts with SGTA (IntAct) [PMID 28877994]; SH3GL1 (IntAct) [PMID 28877994]; SH3KBP1 (IntAct) [PMID 28877994]; SHKBP1 (IntAct) [PMID 28877994]; SIPA1L3 (IntAct) [PMID 28877994]; SLBP (IntAct) [PMID 28877994]; SMAD3 (IntAct/BioGRID) [PMID 26496610]; SMAD5 (BIND/IntAct/BioGRID/HPRD) [PMID 15231748]; SMN1 (IntAct) [PMID 28877994]; SMN2 (IntAct) [PMID 28877994]; SMTN (IntAct) [PMID 28877994]; SNRNP70 (IntAct/BioGRID) [PMID 28877994, 29802200]; SNRPC (IntAct/BioGRID) [PMID 22365833]; SNW1 (IntAct/BioGRID) [PMID 20467437, 28877994]; SNX9 (IntAct) [PMID 28877994]; SORBS1 (IntAct) [PMID 28877994]; SORBS2 (IntAct) [PMID 28877994]; SOX2 (IntAct/BioGRID) [PMID 23667531]; SP7 (IntAct/BioGRID) [PMID 35140242]; SPINT1 (IntAct) [PMID 28877994]; SPTAN1 (IntAct) [PMID 28877994]; SPTBN1 (IntAct) [PMID 28877994]; SQSTM1 (IntAct) [PMID 28877994]; SRC (IntAct) [PMID 28877994]; SRPK1 (IntAct/DIP) [PMID 17284590].
RBM4 interacts with SRPK2 (IntAct/BioGRID) [PMID 32707033]; SRRM2 (IntAct) [PMID 28877994]; SRRT (IntAct) [PMID 28877994]; SSR1 (IntAct) [PMID 28877994]; STAU1 (BioGRID) [PMID 30948266, 36232890]; STEEP1 (IntAct/BioGRID) [PMID 22365833]; STIP1 (BioGRID) [PMID 33239621]; STOML2 (IntAct) [PMID 28877994]; STON2 (IntAct) [PMID 28877994]; STRIP1 (BioGRID) [PMID 22939629]; SUCLA2 (BioGRID) [PMID 22939629]; SURF6 (BioGRID) [PMID 34133714]; SUZ12 (BioGRID) [PMID 24457600]; TAF1 (BIND) [PMID 12808131]; TAGLN (IntAct) [PMID 32774160]; TBL3 (IntAct/BioGRID) [PMID 28514442, 33961781]; TENT4B (BioGRID) [PMID 33961781]; TEX10 (IntAct/BioGRID) [PMID 28514442, 33961781]; TGOLN2 (BioGRID) [PMID 35696571]; TK2 (IntAct/BioGRID) [PMID 26496610]; TLE3 (BioGRID) [PMID 37689310]; TLN1 (IntAct/BioGRID) [PMID 26496610]; TNIP2 (IntAct/BioGRID) [PMID 30561431]; TPR (BioGRID) [PMID 22939629]; TRIB3 (BioGRID) [PMID 18276110].
RBM4 interacts with TRIM50 (BioGRID) [PMID 28431233]; TRIM67 (BioGRID) [PMID 36215168]; TTC19 (BioGRID) [PMID 33961781]; TULP3 (BioGRID) [PMID 33187986]; U2AF2 (IntAct/BioGRID) [PMID 22365833]; UBQLN2 (BioGRID) [PMID 33277362]; URB1 (IntAct/BioGRID) [PMID 28514442, 33961781]; URB2 (IntAct/BioGRID) [PMID 28514442, 33961781]; UTP15 (IntAct/BioGRID) [PMID 28514442, 33961781]; UTP23 (IntAct/BioGRID) [PMID 28514442]; UTS2 (HPRD) [PMID 12508107]; VCAM1 (IntAct/BioGRID) [PMID 19738201, 22623428]; VCP (BioGRID) [PMID 29599191]; VPS26A (IntAct/BioGRID) [PMID 26496610]; WDR3 (IntAct/BioGRID) [PMID 28514442, 33961781]; WDR36 (IntAct/BioGRID) [PMID 28514442, 33961781]; WDR43 (IntAct/BioGRID) [PMID 28514442, 33961781]; WDR75 (IntAct/BioGRID) [PMID 28514442, 33961781]; XPO1 (BioGRID) [PMID 26673895]; XRCC1 (BioGRID) [PMID 22939629]; XRN1 (IntAct/BioGRID) [PMID 28514442, 33961781]; ZBTB24 (IntAct/BioGRID) [PMID 28514442]; ZC3H18 (BioGRID) [PMID 29298432]; ZCCHC17 (IntAct/BioGRID) [PMID 28514442]; ZFP62 (IntAct/BioGRID) [PMID 28514442, 33961781].
RBM4 interacts with ZNF121 (IntAct/BioGRID) [PMID 28514442]; ZNF317 (IntAct/BioGRID) [PMID 28514442, 33961781]; ZNF420 (IntAct/BioGRID) [PMID 28514442, 33961781]; ZNF668 (IntAct/BioGRID) [PMID 26496610]; ZRANB1 (BioGRID) [PMID 35944360].